Organism: Arabidopsis thaliana
Source: Gene Ontology annotations
Aspect: molecular function
Evidence codes: IBA biological aspect of ancestor; IDA direct assay; IEA electronic annotation

Genes annotated directly (2):
- TSC10B (NAD(P)-binding Rossmann-fold superfamily protein): enables, IDA PMID:21421810; IEA; IBA
- TSC10A (NAD(P)-binding Rossmann-fold superfamily protein): enables, IDA PMID:21421810; IEA; IBA

GO term: 3-dehydrosphinganine reductase activity
Catalysis of the reaction: NADP+ + sphinganine = 3-dehydrosphinganine + H+ + NADPH.
Identifier: GO:0047560
Parent terms: is a oxidoreductase activity, acting on the CH-OH group of donors, NAD or NADP as acceptor
